Organism: Homo sapiens
Source: Enrichr library GO Biological Process 2026
Set type: genes annotated to a Gene Ontology biological process
Resource: http://www.geneontology.org/

Genes (57):
CFHR2, SOCS5, PHB1, FCN3, MYO18A, CD81, RARA, DDRGK1, C4A, CCR2, LBP, NFKBIZ, PLA2G5, CFHR5, IL10, PRKCZ, MALT1, IL2, COLEC11, HLA-DMB, HLA-DRA, IL18, C4B, IL23A, CFP,
C3, CD46, ANXA1, USP17L2, C2, TNFSF4, MBL2, IL12B, MASP1, LGALS9, IL12RB1, IL23R, CD80, CFB, COLEC10, ANKRD17, DDX60, HLA-DRB1, SPHK2, CCL19, PCK1, MASP2, CFHR1, CD86, NLRP3,
FCN1, NFKBID, FCN2, RPS19, DHX58, XBP1, IL1B

Gene set: Positive Regulation of Immune Effector Process (GO:0002699)
